# smooth muscle cell differentiation

Organism: Danio rerio
Source: Gene Ontology annotations
Aspect: biological process
Evidence codes: IBA biological aspect of ancestor; IMP mutant phenotype

The process in which a relatively unspecialized cell acquires specialized features of a smooth muscle cell; smooth muscle lacks transverse striations in its constituent fibers and are almost always involuntary.

Genes annotated directly (4):
- foxo1a (forkhead box O1 a): acts upstream of or within, IMP (part of smooth muscle tissue development) PMID:28049660
- mrtfab (myocardin related transcription factor Ab): involved in, IBA
- myocd (myocardin): involved in, IBA
- si:dkeyp-69b9.3 (si:dkeyp-69b9.3): involved in, IBA

Further genes annotated to more specific terms (7):
- foxc1a (forkhead box C1a)
- foxf2b (forkhead box F2b)
- g6pd (glucose-6-phosphate dehydrogenase)
- pdgfba (platelet derived growth factor subunit Ba)
- pdgfrb (platelet-derived growth factor receptor, beta polypeptide)
- pgd (phosphogluconate dehydrogenase)
- piezo2a (piezo-type mechanosensitive ion channel component 2a)

Identifier: GO:0051145
Synonyms: nonstriated muscle cell differentiation
Parent terms: is a muscle cell differentiation
Child terms with annotated genes: vascular associated smooth muscle cell differentiation (7)
